Transcription factor: MAFK (MAF bZIP transcription factor K)
Species: Homo sapiens
Database: ChEA3 tissue library, all tissues
Content: genes co-expressed with the factor in samples of this tissue

Co-expressed genes (300):
INTS1, ANAPC2, TMEM259, SBNO2, INF2, ARFGAP1, PIEZO1, SLC4A2, ERF, SCAF1, NCOR2, PPP1R12C, ZNF865, REXO1, CIC, INPPL1, OGFR, TAF1C, TAOK2, LAMA5, TNRC18, PLXNB2, BCL9L, SBF1, SDF4,
UPF1, CLUH, CLCN7, FBRS, MOGS, SYMPK, ACTN4, MINK1, MAPKAPK2, ADAM15, SCRIB, MAN2C1, CAPN15, CEP170B, SNRNP70, RPS6KA4, HDAC10, NIBAN2, ZNF316, PLEKHM2, CENPB, DVL1, FLII, SH3GLB2, GAK,
DNM2, WDR81, AKT1, CNOT12, PHRF1, EML3, AKT1S1, XAB2, KDM5C, SMTN, KIFC3, LENG8, HDAC7, SLC12A4, RAB35, SEPTIN9, KMT2B, KLF16, PIM3, SMG5, MAPK8IP3, MIB2, MYO1C, ESRRA, ZDHHC5,
PCNX3, NUCB1, PPP6R1, LMNA, SLC38A10, CHPF2, ZSWIM8, FURIN, ATXN2L, MGAT4B, ACADVL, MAP3K6, ABCD1, MROH1, GAA, AP5Z1, CLASRP, TNS2, SGSM2, LTBP3, PKD1P1, RUSF1, ENGASE, U2AF2, PNPLA6,
SUPT6H, MYH9, RP11-958N24.1, GALNT2, CEBPB, GNB2, TFE3, ATP13A1, BCAR1, RHBDF1, ZMIZ2, ZNF598, TPCN1, MAFG, SLC2A4RG, SEMA3B, DPP7, AMDHD2, AGRN, CPSF1, EHBP1L1, NELFB, MEF2D, RHOT2, MICALL2,
KIFC2, FOSL2, ATXN7L3, KIF1C, FSTL3, FBXL6, USF2, ULK1, SUPT5H, POLRMT, EPS8L2, DAPK3, LMF2, IRAK1, CDC37, FASTK, LAMP1, MED15, HGS, ANKRD52, SART1, CAPNS1, NEURL4, IDUA, ACAP3,
MGAT1, LAMB2, NDOR1, PRKCSH, FLNA, PLEC, DCAF15, HSF1, LRP5, ZDHHC8, SIN3B, PDXK, FBXW5, PTPN23, PPP1R16A, SQSTM1, PARP10, LZTS2, CUEDC1, NFKB2, MYO9B, PXN, LRP10, PNPLA7, GRINA,
LASP1, SH2B1, OPLAH, TBC1D9B, ANXA11, PTPA, SLC12A7, NFE2L1, ZNF787, ARHGEF18, DUS1L, SREBF1, ABCC1, CD151, APH1A, TNK2, CHMP4B, SSH3, ERGIC1, CSNK1G2, MLLT6, RPTOR, BCL3, OGDH, EIF3B,
CH507-42P11.8, PRR12, FHOD1, RAB5C, CDC42BPB, DHX37, ARHGEF2, ARHGEF17, DGKQ, TRIM8, USP19, GIPC1, NACC1, MAP3K11, TICAM1, HSF4, MVP, BAG6, CLPTM1, NOP9, RAPGEF1, ZC3H12A, MPRIP, ATN1, PNPLA2,
ABHD17A, SZRD1, RAI1, FBXL19, FBRSL1, ELMO3, CAMTA2, SH3BP5L, PITPNM1, LRFN4, GANAB, TCIRG1, GAS2L1, SF1, SLC16A3, CTDSP1, ZC3H7B, JUP, TSC2, SEC16A, PGAP6, NUMA1, CDC42EP1, LONP1, STRN4,
KHNYN, SPPL2B, TRIP10, TRAF7, SKI, ATG2A, RXRA, EIF4G1, DHX38, PPAN-P2RY11, KLHL21, SKIC2, PPP1R9B, KAT2A, MYBBP1A, CHD3, METRNL, ALS2CL, SACK1H, ZBTB7A, PLOD3, TMEM184B, BLTP2, SEC61A1, TUBGCP6,
SORBS3, TMEM63B, PRRC2A, ZYX, TYK2, MAN1B1, GCN1, DHX34, ZNF777, NPEPL1, RTEL1-TNFRSF6B, ACIN1, PKN1, BSG, MXD4, POFUT2, CPTP, NPLOC4, SLC39A7, TEPSIN, YKT6, SLC7A5, PTBP1, AP3D1, TLE5
